protein sumoylation (GO:0016925)
Rattus norvegicus, miEAA, GO Annotations indirect mature

microRNAs (7):
rno-miR-497-5p, rno-miR-29c-3p, rno-miR-29a-3p, rno-miR-24-3p, rno-miR-29b-3p, rno-miR-298-5p, rno-miR-199a-5p
